microRNA set: negative regulation of ATP metabolic process (GO:1903579)
Species: Homo sapiens
Database: miEAA, GO Annotations indirect mature

microRNAs (2):
hsa-miR-505-3p, hsa-miR-484
